Protein ZFP42-17093407
Mus musculus, Enrichr library ESCAPE

Study: PMID:17093407
Set type: gene sets from embryonic stem cell studies: binding targets, perturbation responses, interactions and screen hits
Resource: http://www.maayanlab.net/ESCAPE/

Genes (12):
Dpf2, Nacc1, Pou5f1, Prmt1, Rai14, Rnf2, Smarcad1, Smarcc1, Trim28, Wapl, Wdr18, Yy1
